# intestinal epithelial cell differentiation

Organism: Macaca mulatta
Source: Gene Ontology annotations
Aspect: biological process
Evidence codes: IEA electronic annotation

The process in which a relatively unspecialized cell acquires specialized features of a columnar/cuboidal epithelial cell of the intestine.

Genes annotated directly (3):
- CDX2 (caudal type homeobox 2): involved in, IEA
- PTK6 (protein tyrosine kinase 6): involved in, IEA
- CBFA2T2 (CBFA2/RUNX1 partner transcriptional co-repressor 2): involved in, IEA

Further genes annotated to more specific terms (4):
ARX, IL6ST, SRC, YAP1

Identifier: GO:0060575
Parent terms: is a columnar/cuboidal epithelial cell differentiation; part of digestive tract development
Child terms with annotated genes: intestinal epithelial cell development (3); intestinal type I enteroendocrine cell differentiation (1); intestinal type L enteroendocrine cell differentiation (1); intestinal type N enteroendocrine cell differentiation (1)
